Organism: Homo sapiens
Source: Gene Ontology annotations
Aspect: cellular component
Evidence codes: IBA biological aspect of ancestor; IDA direct assay; IPI physical interaction; NAS non-traceable author statement

Genes annotated directly (2):
- DDIT3 (DNA damage inducible transcript 3): part of, IDA PMID:11478948; IPI with ATF4 PMID:18940792; IBA
- ATF4 (activating transcription factor 4): part of, IDA PMID:11478948; NAS PMID:15775988; IPI with DDIT3 PMID:18940792

GO term: CHOP-ATF4 complex
A heterodimeric transcription factor complex that is composed of CHOP (C/EBP homology protein, GADD153) and ATF4 (activating transcription factor 4, also known as cAMP response element binding protein-2/CREB-2) subunits.
Identifier: GO:1990617
Synonyms: ATF4-CHOP heterodimer; CHOP-ATF4 heterodimer; CHOP-CREB-2 complex; CHOP/ATF4 complex; GADD153-ATF4 complex
Parent terms: is a RNA polymerase II transcription regulator complex
